juvenile spinal muscular atrophy
Mus musculus, Alliance of Genome Resources disease annotations

A childhood spinal muscular atrophy that has age of onset after 18 months and is characterized by muscle weakness after early childhood and the ability to stand and walk and that has material basis in homozygous or compound heterozygous mutation in the SMN1 gene on chromosome 5q13.

Identifier: DOID:12376
Synonyms: juvenile muscular atrophy; Kugelberg-Welander disease; Kugelberg-Welander syndrome; KWS; SMA3; SMA III
Parent terms: is a childhood spinal muscular atrophy
Evidence codes: IEA electronic annotation; TAS traceable author statement

Associated genes (1):
- Smn1 (survival motor neuron 1): implicated, TAS (Smn1<tm1.1Dscd>) PMID:20705738 | implicated via orthology, IEA based on SMN1 (Hsa), SMN2 (Hsa), Smn (Dme)
